# tissue plasminogen activator

Organism: Homo sapiens
Source: Harmonizome dataset GAD Gene-Disease Associations
Set type: disease
Association: gene-disease associations curated from genetic association studies
Measurement: genetic association by data aggregation from genome-wide association and other genetic association studies

disease cluster belonging to disease group cardiovascular (Genetic Association Database)

Genes (7):
CCDC146, PRLR, DPP6, MARCHF1, SLC9C1, NBEA, NEGR1
